Atherosclerotic lesion
Homo sapiens, DisGeNET, all sources

UMLS: C4703473
Class: Disease or Syndrome

Score 0.1 to 0.3 (4):
- APOE (apolipoprotein E)
- CETP (cholesteryl ester transfer protein)
- LDLR (low density lipoprotein receptor)
- CCL2 (C-C motif chemokine ligand 2)

Score below 0.1, mostly text-mined (249):
ABCA1 CRP PON1 VCAM1 KLF2 APOB IL10 PLTP TNF NR1I2 NLRP3 PCSK9 ACAT1 ADAM8 AGT ANGPT1 ANXA5 APOA1 CES1 CHIT1 CX3CR1 F2RL1 FABP4 FN1 HMGB1
HMOX1 IL17A IL18 LPL MMP2 MMP9 NFE2L2 OSM PF4 PIK3CG PPARG SORT1 CCL5 CX3CL1 SELE SOAT1 TLR4 NR4A3 ANGPTL3 F11R SLC52A1 KLF14 MIR10A CCR2 AGTR1
ALOX5 ANGPT2 APOA2 APOC3 AQP1 AQP9 ARNT ATM ATOH1 BDKRB2 TSPO VPS51 CASP1 CASP3 CASP9 CAT CD1D CD36 CD40 CD47 CEL CTSC CCR5 COL15A1 CSF2
CSF3 CTH DAB2 DLD DPP4 DUSP1 S1PR1 EGFR EGR1 ELN EPHX2 F2R MTOR GABPA GAS6 GCG GLO1 GPX1 GSR CFH HMGCR NR4A1 HSPA4 HSPB1 HSPB2
HSPD1 ICAM1 IGF1 IKBKB IL1B IL5 IL6 ITGB2 LAD1 LGALS3 MDK MMP1 MMP8 MMP10 MPO MSRA MYLK NFKB1 NOS3 NPY NR4A2 OGG1 OSBP P2RY6 FURIN
PAPPA PC PCYT1A PECAM1 PGGT1B SERPINA1 PIK3CA PIK3CB PIK3CD PIN1 PLA2G2A PON3 PPARA PRKCB MAPK7 PTX3 RARA RELA REN RXRA S100A8 CCL23 CXCL12 SLC2A1 SLC9A1
SMPD1 SIGLEC1 SOD1 SOX2 SPINT1 ST14 STAT1 ABCC8 SYT1 TCP1 PRDX2 TGFBR1 TGFBR2 THM TLR2 TLR5 TM7SF2 TXN UCP2 USF1 XBP1 XBP1P1 LRP8 PLA2G7 PLA2G10
DGAT1 TNFSF14 TNFSF13 TNFSF12 ADAM15 HSPB3 LDB2 SLC16A3 ARHGEF1 SLC33A1 XPR1 ADIPOQ AIM2 ABCG1 ATG13 PRG4 GDF11 ATG7 ANP32B TXNIP NOXA1 COPS5 MMRN1 CD93 ATF6
STAB1 SLC16A8 PANX1 PNKD FOXP1 IL37 IL17C SLC27A6 BRD7 MLXIPL HSPA14 TNFRSF12A SIRT6 DLL4 DYM TUG1 BATF3 STAB2 APOBR HAMP CXCL16 ACE2 CARD9 ABCG8 GORASP1
WNK1 LPAL2 AKT1S1 ABCC11 TSLP CLEC6A EGLN3 APOA5 OSCP1 GPR119 SAMD8 TREML4 C1QTNF9 SLC27A1 MALAT1 MIR122 MIR134 TNFSF12-TNFSF13 MIR489 MIR494 NCF1 MIR590 MIR652 PGR-AS1
